Oculocutaneous albinism type 1
Homo sapiens, Enrichr library Rare Diseases AutoRIF ARCHS4 Predictions

Set type: genes associated with a disease
Resource: https://amp.pharm.mssm.edu/geneshot/

Genes (200):
ABCB5 ABCD1 ABR ADAM10 ALG8 AMDHD2 ANXA5 ARFGAP1 ARHGAP31 ARHGEF11 ASAH1 ATP10A ATP1A1 AVPI1 BACE2 BIRC7 C10orf90 CABLES1 CD44 CD63 CD81 CDC42BPB CDH19 CDK2 CHPF2
CLCN7 CRTAP CSPG4 CTNNA1 CTNNB1 CTSA CTSD CYFIP1 CYGB CYP27A1 CYTH3 DAB2 DCT DNAJC13 DSTYK EDNRB ETV5 EVC EXOC3 FAM167B FARP2 FKBP10 FLII FLNA FMN1
FRG2DP GAA GANAB GAPDHS GBA1 GLMP GNG12 GNS GPAT4 GPNMB GPR137B GPR143 GPR161 GRN GSTP1 HEXA HEXB HMCN1 HMG20B HMGXB3 HS1BP3 IGF2R INPP4B ITGAV ITPKB
KCNAB2 KIAA0930 KIF13A KIRREL1 LAMB2 LGALS3BP LHFPL2 LIMS2 LMNA LRP1 LZTS1 MAGEC1 MAN2B1 MAP3K11 MCAM MED15 MELTF MFSD12 MGAT1 MIMS2 MITF MLANA MMP14 MMP17 MTMR2
MYH9 MYO5A MYO9B NAGLU NARS2 NAV2 NBL1 NDST1 NFE2L1 NOTCH2 NPC1 NPLOC4 NQO1 NT5DC3 NUCB1 OCA2 OSGIN1 OSTM1 P2RX7 P4HB PACSIN2 PCDHGA12 PHACTR1 PIR PLEKHM2
PLEKHO2 PLOD3 PLXNA1 PLXNC1 PLXND1 PMEL PMP22 PNPLA6 PPARGC1A PPP6R3 PSAP PSEN2 PTTG1IP RAB32 RAB38 RAB7A RASSF3 RHOQ ROPN1 ROPN1B RP11-3K24.2 RPS6KA2 RRBP1 SASH1 SCARF2
SEC61A1 SELENON SGK1 SH3PXD2B SIRPA SLC16A6 SLC18B1 SLC1A4 SLC23A2 SLC24A5 SLC35F2 SLC38A10 SLC39A7 SLC45A2 SLC4A2 SLC5A4 SNAI2 SNCA SORT1 SOX10 SPMIP2 ST3GAL4 ST6GALNAC2 TBC1D16 TBC1D7
TDRD12 TEKTIP1 TFAP2A TIMP2 TLN1 TMEM127 TMEM63B TNFRSF14 TNS3 TOM1 TPCN2 TPP1 TRAK2 TRPM1 TSPAN4 TTYH3 TWF1 TYR TYRP1 UAP1L1 UCN2 VAT1 WDR81 ZDHHC5 ZSWIM8
